Organism: Homo sapiens
Source: Harmonizome dataset Pathway Commons Protein-Protein Interactions
Set type: interacting protein
Association: protein-protein associations from low-throughput or high-throughput protein-protein interaction data
Measurement: association by data aggregation

Genes (75):
SUMO2, PTPN11, HECW2, EPN1, ELAVL1, CASP1, IQGAP1, CITED2, PRKACA, EPS15, GRB2, MPRIP, DNMT3A, AP2S1, TNF, SUMO4, BAG3, CDH1, KRT7, SRA1, DAB2, KRT18, LDLRAP1, CASP6, UBB,
CLTC, PPARG, AP2B1, CD59, VAV3, EPPK1, EPAS1, SH3BP4, SNRPD2, EPN2, RACGAP1, YBX1, ACTG2, CITED4, UBC, CBLB, MAGI1, EGFR, CASP3, AP2M1, WWP1, BRCA1, KRT8, PRKD1, SHC1,
DEK, KCTD1, AURKA, CTNNB1, MYC, HIP1, H3C2, UBE2I, SMU1, RB1, NPM1, SOS1, SUMO1, SP1, KRT17, PLEC, KCTD15, APC, YY1, SYT1, CSNK2A1, VAV2, TP53, EP300, WWP2

Set: TFAP2A
transcription factor AP-2 alpha (activating enhancer binding protein 2 alpha). The protein encoded by this gene is a transcription factor that binds the consensus sequence 5'-GCCNNNGGC-3'. The encoded protein functions as either a homodimer or as a heterodimer with similar family members. This protein activates the transcription of some genes while inhibiting the transcription of others. Defects in this gene are a cause of branchiooculofacial syndrome (BOFS). Three transcript variants encoding different isoforms have been found for this gene.[provided by RefSeq, Dec 2009] (NCBI Entrez Gene Database, 7020)
Link: http://www.ncbi.nlm.nih.gov/gene/7020
